metaphase/anaphase transition of meiosis I
Canis lupus familiaris, Gene Ontology annotations

The cell cycle process in which a cell progresses from metaphase to anaphase as part of meiosis I.

Identifier: GO:1990949
Synonyms: meiosis I metaphase/anaphase transition
Parent terms: is a metaphase/anaphase transition of meiotic cell cycle; is a meiosis I cell cycle process
Aspect: biological process
Evidence codes: IEA electronic annotation

Genes annotated directly (1):
- CDC20 (cell division cycle 20): involved in, IEA
